Lewis x epitope biosynthetic process
Bos taurus, Gene Ontology annotations

The chemical reactions and pathways resulting in the formation of a Lewis x epitope, a trisaccharide (beta-D-galactosyl-(1,4)-[alpha-L-fucosyl-(1,3)]-N-acetyl-beta-D-glucosamine) expressed on several glycolipids, glycoproteins, and proteoglycans of the nervous system. The related Lewis x epitope is formed by alpha(1,3) fucosylation of the N-acetylglucosaminyl residue of a type 2 histo-blood group antigen precursor disaccharide.

Identifier: GO:0106402
Parent terms: is a carbohydrate derivative biosynthetic process
Aspect: biological process
Evidence codes: IEA electronic annotation; ISS sequence or structural similarity

Genes annotated directly (2):
- FUT4 (fucosyltransferase 4): involved in, ISS
- FUT9 (fucosyltransferase 9): involved in, IEA; ISS
